# negative regulation of BMP secretion (GO:2001285)

Organism: Homo sapiens
Source: miEAA, GO Annotations mature

microRNAs (7):
hsa-miR-214-3p, hsa-miR-106a-5p, hsa-miR-17-5p, hsa-miR-98-5p, hsa-miR-140-5p, hsa-miR-210-5p, hsa-miR-93-5p
